Organism: Candida albicans SC5314
Source: Gene Ontology annotations
Aspect: molecular function
Evidence codes: IBA biological aspect of ancestor; IDA direct assay; IGI genetic interaction; ISS sequence or structural similarity

Genes annotated directly (4):
- FCY2 (Fcy2p): enables, IGI with SGD:S000000858 PMID:16923723; ISS PMID:15504867; ISS PMID:16923723; IBA
- CAALFM_C400680WA: enables, IBA
- FCY21 (purine-cytosine permease): enables, IGI with SGD:S000000858 PMID:16923723; IDA PMID:16923723; ISS PMID:16923723; ISS PMID:15504867; 1 more
- DAL4 (allantoin permease): enables, IBA

Further genes annotated to more specific terms (2):
FUR4 XUT1

GO term: nucleobase transmembrane transporter activity
Enables the transfer of a nucleobase, any nitrogenous base that is a constituent of a nucleoside, nucleotide, or nucleic acidfrom one side of a membrane to the other.
Identifier: GO:0015205
Parent terms: is a transmembrane transporter activity
Child terms with annotated genes: purine nucleobase transmembrane transporter activity (1); pyrimidine nucleobase transmembrane transporter activity (2); nucleobase:monoatomic cation symporter activity (1)
